Organism: Homo sapiens
Source: Enrichr library PhenGenI Association 2021
Set type: genes mapped to variants associated with a trait
Resource: https://www.ncbi.nlm.nih.gov/gap/phegeni

Genes (13):
- GPD2 (glycerol-3-phosphate dehydrogenase 2)
- FOXL1 (forkhead box L1)
- PRKCA (protein kinase C alpha)
- OR6R2P (olfactory receptor family 6 subfamily R member 2 pseudogene)
- RPL21P59 (ribosomal protein L21 pseudogene 59)
- DOK2 (docking protein 2)
- ABRA (actin binding Rho activating protein)
- KCNA5 (potassium voltage-gated channel subfamily A member 5)
- HMGB1P46 (high mobility group box 1 pseudogene 46)
- RPS15P6 (ribosomal protein S15 pseudogene 6)
- ZSCAN20 (zinc finger and SCAN domain containing 20)
- NTF3 (neurotrophin 3)
- RPL39P30 (ribosomal protein L39 pseudogene 30)

Set: Neuralgia
